ER to Golgi transport vesicle membrane (GO:0012507)
Caenorhabditis elegans, WormEnrichr library GO Cellular Component 2018

Set type: genes annotated to a Gene Ontology cellular component

Genes (12):
memb-1, memb-2, npp-20, sar-1, sec-16A.1, sec-16A.2, sec-22, sec-23, sec-31, sel-9, uso-1, vti-1
